# draxin

Organism: Danio rerio
Source: FishEnrichr library GO Biological Process 2018
Set type: genes annotated to a Gene Ontology biological process

Genes (53):
- rbm7 (RNA binding motif protein 7)
- thsd7aa (thrombospondin, type I, domain containing 7Aa)
- si:ch211-255p10
- tnr (tenascin R (restrictin, janusin))
- cyfip1 (cytoplasmic FMR1 interacting protein 1)
- dpysl3 (dihydropyrimidinase like 3)
- kif3a (kinesin family member 3A)
- ncam1b (neural cell adhesion molecule 1b)
- isl2a (ISL LIM homeobox 2a)
- washc5 (WASH complex subunit 5)
- katna1 (katanin catalytic subunit A1)
- tardbp
- ulk1b (unc-51 like autophagy activating kinase 1)
- pbx4 (pre-B-cell leukemia transcription factor 4)
- sfpq (splicing factor proline/glutamine-rich)
- cxcl12a (C-X-C motif chemokine ligand 12a)
- efnb1 (ephrin B1)
- trip4 (thyroid hormone receptor interactor 4)
- lama1 (laminin subunit alpha 1)
- slitrk4 (SLIT and NTRK-like family, member 4)
- efnb3a (ephrin B3a)
- cntn2 (contactin 2)
- tardbpa (TAR DNA binding protein a)
- efnb3b (ephrin B3b)
- brsk2a (BR serine/threonine kinase 2a)
- smo (smoothened, frizzled class receptor)
- pnpla6 (patatin-like phospholipase domain containing 6)
- cyfip2 (cytoplasmic FMR1 interacting protein 2)
- fus (FUS DNA/RNA binding protein)
- als2a (alsin Rho guanine nucleotide exchange factor ALS2 a)
- chodl (chondrolectin)
- brsk2b (BR serine/threonine kinase 2b)
- appb (amyloid beta precursor protein b)
- uba1 (ubiquitin-like modifier activating enzyme 1)
- sema3d (sema domain, immunoglobulin domain (Ig), short basic domain, secreted, (semaphorin) 3D)
- gemin2 (gem nuclear organelle associated protein 2)
- col6a2 (collagen, type VI, alpha 2)
- kif5c (kinesin family member 5C)
- pitpnaa (phosphatidylinositol transfer protein, alpha a)
- olfm1a (olfactomedin 1a)
- tppp2 (tubulin polymerization-promoting protein family member 2)
- si:ch211-159i8
- zdhhc17 (zDHHC palmitoyltransferase 17)
- rab3aa (RAB3A, member RAS oncogene family, a)
- col6a3 (collagen, type VI, alpha 3)
- efna1b (ephrin A1b)
- efna2a (ephrin A2a)
- spast (spastin)
- sqstm1 (sequestosome 1)
- alcama (activated leukocyte cell adhesion molecule a)
- nos1 (nitric oxide synthase 1 (neuronal))
- gli2a (GLI family zinc finger 2a)
- efna1a (ephrin A1a)
